Phenotype: optic nerve degeneration
Species: Mus musculus
Database: Mouse Genome Informatics, Mammalian Phenotype annotations of single-gene genotypes
Description: an active retrogressive pathologic deterioration of the optic nerve due to processes such as aberrant damage repair from injury, impaired blood flow or aging
Identifier: MP:0006219
Parent terms: is a abnormal optic nerve morphology

Genes whose perturbation gives this phenotype (13):
- Ank2 (ankyrin 2, brain): Ank2<tm1Bnt>/Ank2<tm1Bnt> PMID:9832558
- Atp8a2 (ATPase, aminophospholipid transporter-like, class I, type 8A, member 2): Atp8a2<wl>/Atp8a2<wl> PMID:1382814
- Clcn7 (chloride channel, voltage-sensitive 7): Clcn7<tm1Tjj>/Clcn7<tm1Tjj> PMID:11207362; Clcn7<tm2Tjj>/Clcn7<tm2Tjj> PMID:11207362
- Nr1h2 (nuclear receptor subfamily 1, group H, member 2): Nr1h2<tm1.1Gstr>/Nr1h2<tm1.1Gstr> PMID:31371497
- Nr2e1 (nuclear receptor subfamily 2, group E, member 1): Nr2e1<tm1Rtyu>/Nr2e1<tm1Rtyu> PMID:10706625
- Rab18 (RAB18, member RAS oncogene family): Rab18<m1Hongc>/Rab18<m1Hongc> PMID:25779931
- Sh3pxd2b (SH3 and PX domains 2B): Sh3pxd2b<nee>/Sh3pxd2b<nee> PMID:21282566
- Slc1a1 (solute carrier family 1 (neuronal/epithelial high affinity glutamate transporter, system Xag), member 1): Slc1a1<tm1Wst>/Slc1a1<tm1Wst> PMID:17607354
- Slc1a3 (solute carrier family 1 (glial high affinity glutamate transporter), member 3): Slc1a3<tm1Kta>/Slc1a3<tm1Kta> PMID:17607354
- Sptssb (serine palmitoyltransferase, small subunit B): Sptssb<Tvrm122>/Sptssb<Tvrm122> PMID:26438849
- Tdrd7 (tudor domain containing 7): Tdrd7<tm1.1Chum>/Tdrd7<tm1.1Chum> PMID:21670278
- tip (tippy): tip/tip PMID:9349522
- Trp53 (transformation related protein 53): Trp53<tm1Tyj>/Trp53<tm1Tyj> PMID:10393064
